Organism: Macaca mulatta
Source: Gene Ontology annotations
Aspect: biological process
Evidence codes: IEA electronic annotation

Genes annotated directly (1):
- ITGAV (integrin subunit alpha V): involved in, IEA

GO term: negative regulation of entry of bacterium into host cell
Any process that stops, prevents or reduces the frequency, rate or extent of entry of bacterium into host cell.
Identifier: GO:2000536
Synonyms: negative regulation of bacterial entry into host cell; negative regulation of invasion of bacteria into host cell
Parent terms: is a negative regulation of biological process; is a regulation of entry of bacterium into host cell
Regulates: negatively regulates entry of bacterium into host cell
